Organism: Homo sapiens
Source: Rat Genome Database disease ontology annotations
Evidence codes: EXP inferred from experiment; IAGP association of genotype and phenotype

Genes annotated directly (1):
- FKTN (fukutin): EXP from CTD; IAGP from ClinVar; IAGP from OMIM; 15 more

Disease: dilated cardiomyopathy 1X
A dilated cardiomyopathy that has material basis in mutation in the FKTN gene on chromosome 9q31.
Identifier: DOID:0110444
Synonyms: CMD1X; dilated cardiomyopathy, with mild or no proximal muscle weakness
Parent terms: is a autosomal recessive disease; is a dilated cardiomyopathy
